Organism: Xenopus laevis
Source: Gene Ontology annotations
Aspect: molecular function
Evidence codes: ISS sequence or structural similarity

Genes annotated directly (1):
- slc15a4.L (solute carrier family 15 member 4 L homeolog): enables, ISS

GO term: peptide:proton symporter activity
Enables the transfer of a solute or solutes from one side of a membrane to the other according to the reaction: peptide(out) + H+(out) = peptide(in) + H+(in), up its concentration gradient. The transporter binds the solute and undergoes a series of conformational changes. Transport works equally well in either direction and is driven by hydrogen ion movement.
Identifier: GO:0015333
Synonyms: peptide:hydrogen symporter activity
Parent terms: is a solute:proton symporter activity; is a peptide transmembrane transporter activity
